Gene set: TG(22:2(13Z,16Z)/22:6(4Z,7Z,10Z,13Z,16Z,19Z)/o-18:0)
Species: Homo sapiens
Database: Harmonizome dataset HMDB Metabolites of Enzymes
Link: http://www.hmdb.ca/metabolites/HMDB54630
Set type: metabolite
Association: protein-metabolite associations by manual literature curation
Measurement: association by literature curation

Genes (34):
LIPA CPT1B MOGAT1 APOE PLB1 MTTP LIPE MGLL SLC27A1 CD36 APOA1 APOA4 PNLIPRP2 APOB APOC3 CEL CPT2 LIPF CETP PNPLA3 DGAT2 CES1 PNLIP CPT1A LIPG
APOA5 P4HB PNLIPRP1 MOGAT3 LIPC DGAT1 PNPLA4 LPL MOGAT2
